nuclear chromosome (GO:0000228)
Caenorhabditis elegans, WormEnrichr library GO Cellular Component GeneRIF

Set type: genes linked to the term through PubMed papers that mention both

Genes (64):
- dpy-26 (Condensin complex subunit dpy-26)
- set-25 (Histone-lysine N-methyltransferase set-25)
- pch-2 (Putative pachytene checkpoint protein 2)
- oma-2 (CCCH-type zinc finger protein oma-2)
- gpr-2 (G-protein regulator 2)
- dpy-30 (Dosage compensation protein dpy-30)
- bub-1 (Mitotic checkpoint serine/threonine-protein kinase bub-1)
- morc-1 (ATPase morc-1)
- mdf-2 (HORMA domain-containing protein;Mitotic spindle assembly checkpoint protein MAD2A)
- pot-1 (Protection of telomeres homolog 1)
- oma-1 (CCCH-type zinc finger protein oma-1)
- npp-20 (Protein SEC13 homolog)
- bub-3 (Mitotic checkpoint protein bub-3)
- sun-1 (Sun domain-containing protein 1)
- mdf-1 (uncharacterized protein)
- cls-2 (Protein CLASP-2;TOG domain-containing protein)
- ska-1 (SKA complex subunit 1)
- cec-4 (Chromo domain-containing protein cec-4)
- cls-1 (Protein CLASP-1)
- lem-3 (Ankyrin repeat and LEM domain-containing protein 1 homolog)
- plk-2 (Serine/threonine-protein kinase plk-2)
- dhc-1 (Dynein heavy chain, cytoplasmic)
- dpy-28 (Condensin complex subunit 1)
- daf-16 (Forkhead box protein O)
- wapl-1 (WAPL domain-containing protein;Wings apart-like protein homolog 1)
- gpr-1 (G-protein regulator 1)
- ndc-80 (Kinetochore protein ndc-80)
- rsd-2 (AF-9 ANC1 homology domain-containing protein;RSD-2 domain-containing protein)
- dgn-1 (Dystroglycan 1)
- pry-1 (Axin-like protein pry-1)
- spd-3 (Spindle defective protein 3)
- lin-41 (Protein lin-41)
- gsp-1 (Serine/threonine-protein phosphatase PP1-alpha)
- rsd-6 (Tudor domain-containing protein)
- sid-1 (Systemic RNA interference defective protein 1)
- syp-4 (Synaptonemal complex protein 4)
- dpy-27 (Chromosome condensation protein dpy-27)
- ham-3 (SWI/SNF chromatin-remodeling accessory subunit 1)
- lem-2 (LEM protein 2)
- emr-1 (Emerin homolog 1)
- cyb-3 (G2/mitotic-specific cyclin-B3)
- toca-1 (Transducer of Cdc42-dependent actin assembly protein 1 homolog)
- com-1 (DNA endonuclease activator Ctp1 C-terminal domain-containing protein)
- ztf-8 (C2H2-type domain-containing protein)
- hcp-4 (HoloCentric chromosome binding Protein)
- clk-1 (NADPH-dependent 3-demethoxyubiquinone 3-hydroxylase, mitochondrial)
- cls-3 (Protein CLASP-3)
- plk-1 (Serine/threonine-protein kinase plk-1)
- mel-28 (Protein mel-28)
- gsp-2 (Serine/threonine-protein phosphatase PP1-beta)
- lin-5 (Spindle apparatus protein lin-5)
- set-17 (Histone-lysine N-methyltransferase set-17)
- lmn-1 (Lamin-1)
- top-2 (DNA topoisomerase 2 top-2)
- met-2 (Histone-lysine N-methyltransferase met-2)
- swsn-2.2 (SWI/SNF chromatin-remodeling accessory subunit 2)
- fat-1 (Omega-3 fatty acid desaturase fat-1)
- apr-1 (Adenomatous polyposis coli protein;Adenomatous polyposis coli protein-related protein 1)
- scc-3 (Cohesin subunit scc-3)
- smcl-1 (Structural maintenance of chromosomes-like protein 1)
- snpc-4 (snRNA-activating protein complex subunit 4 homolog)
- fkb-6 (peptidylprolyl isomerase)
- npp-5 (Nuclear pore complex protein 5)
- capg-1 (Condensin complex subunit capg-1)
